histamine-gated chloride channel activity
Drosophila melanogaster, Gene Ontology annotations

Enables the energy-independent facilitated diffusion of a chloride ion through a transmembrane channel that opens when bound to histamine.

Identifier: GO:0019182
Parent terms: is a chloride channel activity
Aspect: molecular function
Evidence codes: IDA direct assay

Genes annotated directly (2):
- HisCl1 (Histamine-gated chloride channel subunit 1): enables, IDA PMID:11714703
- ort (ora transientless): enables, IDA PMID:11714703
